failure to thrive in infancy
Homo sapiens, Harmonizome dataset HPO Gene-Disease Associations

Link: http://compbio.charite.de/hpoweb/showterm?id=HP:0001531
Set type: phenotype
Association: gene-phenotype associations by mapping disease genes to disease phenotypes
Measurement: association by data aggregation

Genes (10):
CTNS, NDN, MAGEL2, PTPN11, ERCC1, COG1, LTC4S, RET, DYRK1A, SNRPN
